Organism: Homo sapiens
Source: Harmonizome dataset DrugBank Drug Targets
Set type: drug
Association: protein-drug associations by manual literature curation
Measurement: association by literature curation

Genes (13):
- C1QA (complement C1q A chain)
- C1QB (complement C1q B chain)
- C1QC (complement C1q C chain)
- C1R (complement C1r)
- C1S (complement C1s)
- FCGR1A (Fc gamma receptor Ia)
- FCGR2A (Fc gamma receptor IIa)
- FCGR2B (Fc gamma receptor IIb)
- FCGR2C (Fc gamma receptor IIc (gene/pseudogene))
- FCGR3A (Fc gamma receptor IIIa)
- FCGR3B (Fc gamma receptor IIIb)
- IL2RA (interleukin 2 receptor subunit alpha)
- IL2RB (interleukin 2 receptor subunit beta)

Gene set: Basiliximab
Link: http://www.drugbank.ca/drugs/DB00074
